GO term: luteinizing hormone receptor activity
Species: Xenopus laevis
Database: Gene Ontology annotations
Description: Combining with luteinizing hormone (also called lutropin) to initiate a change in cell activity.
Identifier: GO:0004964
Synonyms: LH receptor; LHR; lutropin receptor
Parent terms: is a G protein-coupled receptor activity; is a protein-hormone receptor activity
Aspect: molecular function
Evidence codes: IEA electronic annotation

Genes annotated directly (2):
- lhcgr.L (luteinizing hormone/choriogonadotropin receptor L homeolog): enables, IEA
- lhcgr.S (luteinizing hormone/choriogonadotropin receptor S homeolog): enables, IEA
